interleukin-9 receptor binding
Sus scrofa, Gene Ontology annotations

Binding to an interleukin-9 receptor.

Identifier: GO:0005140
Parent terms: is a cytokine receptor binding; is a growth factor receptor binding
Aspect: molecular function
Evidence codes: IBA biological aspect of ancestor

Genes annotated directly (1):
- IL9 (interleukin 9): enables, IBA
